# PMC4147899-supp Btu446 Schacht Supplementary Material Revised final.pdf-1-AHR AHR

Organism: Homo sapiens
Source: Enrichr library Rummagene transcription factors
Set type: gene sets mined from supplementary tables of open-access papers
Resource: https://rummagene.com/

Genes (38):
BATF, CDX1, DBP, EPAS1, FEV, FOXC1, FOXO4, GLI1, HHEX, IRF2, IRF5, KLF13, LHX2, MBD1, MEF2C, MSX1, MSX2, MTF2, MYBL2, NAB2, NFATC3, NFYC, NR1H2, NR2F6, ONECUT1,
POU2AF1, POU2F3, PURA, SIM2, SIX4, SMAD2, TBX21, TFEB, TLX3, VAX2, ZBTB33, ZKSCAN3, ZKSCAN4

Study: PMC4147899
